Organism: Arabidopsis thaliana
Source: miEAA, miRBase Seed family mature

microRNAs (1):
ath-miR782

microRNA set: CAAACAC
